Set: ATM Signaling Pathway(Homo sapiens)
Species: Homo sapiens
Database: Harmonizome dataset WikiPathways Pathways 2014
Link: http://www.wikipathways.org/instance/WP2516_r84490
Set type: pathway

Genes (40):
ABL1, AP3B2, ATF2, ATM, BID, BRCA1, CASP2, CCNB1, CCNE1, CDC25A, CDC25C, CDK1, CDK2, CDKN1A, CHEK1, CHEK2, CRADD, CREB1, FANCD2, GADD45A, H2AX, IKBKG, JUN, MAPK9, MDC1,
MDM2, MDM4, MRE11, NBN, NFKBIA, PIDD1, RAD50, RAD51, RAD9A, RIPK1, SMC1A, TLK1, TP53, TP53BP1, TP73
